Organism: Saccharomyces cerevisiae S288C
Source: Alliance of Genome Resources disease annotations
Evidence codes: IEA electronic annotation

Associated genes (2):
- LCB1 (serine C-palmitoyltransferase LCB1): implicated via orthology, IEA based on Spt-I (Dme)
- CCT4 (chaperonin-containing T-complex subunit CCT4): implicated via orthology, IEA based on Cct4 (Rno)

Further genes annotated to more specific terms (6):
IKI3, LCB2, ELP3, RFC1, CCH1, CCT5

Disease: hereditary sensory and autonomic neuropathy
A neuropathy characterized by axonal atrophy and degeneration, exclusively or predominantly affecting the sensory neurons, and variable autonomic dysfunction that has material basis in an inherited mutation. Loss of pain and temperature sensation is an early and predominant, but not universal, symptom.
Identifier: DOID:0050548
Synonyms: congenital sensory neuropathies; congenital sensory neuropathy; hereditary sensory and autonomic neuropathies; hereditary sensory neuropathies; hereditary sensory neuropathy; hereditary sensory radicular neuropathy
Parent terms: is a polyneuropathy; is a neuropathy; is a Nervous System Heredodegenerative Disorders; is a Nervous System Malformations
Child terms with annotated genes: autosomal recessive sensory neuropathy with spastic paraplegia (1); cerebellar ataxia, neuropathy, and vestibular areflexia syndrome (1); hereditary sensory and autonomic neuropathy type 7 (1); hereditary sensory and autonomic neuropathy type 1 (2); familial dysautonomia (2)
